GO term: inositol phosphate catabolic process
Species: Aspergillus nidulans FGSC A4
Database: Gene Ontology annotations
Description: The chemical reactions and pathways resulting in the breakdown of an inositol phosphate, 1,2,3,4,5,6-cyclohexanehexol, with one or more phosphate groups attached.
Identifier: GO:0071545
Synonyms: inositol phosphate breakdown; inositol phosphate catabolism; inositol phosphate degradation
Parent terms: is a inositol phosphate metabolic process; is a polyol catabolic process; is a organophosphate catabolic process
Child terms with annotated genes: diphosphoinositol polyphosphate catabolic process (1)
Aspect: biological process
Evidence codes: IEA electronic annotation

Genes annotated directly (2):
- ANIA_05797 (inositol polyphosphate kinase VIP1): involved in, IEA
- ANIA_06251 (polyphosphatase DDP1): involved in, IEA
